# box C/D methylation guide snoRNP complex

Organism: Rattus norvegicus
Source: Gene Ontology annotations
Aspect: cellular component
Evidence codes: IBA biological aspect of ancestor; IDA direct assay; IEA electronic annotation; ISO sequence orthology

A ribonucleoprotein complex containing a box C/D type RNA that is capable of ribose-2'-O-methylation of target RNAs. Box C/D type RNAs are widespread in eukaryotes and in Archaea, suggesting that an RNA-based guide mechanism for directing specific RNA 2'-O-ribose methylations was present in the common ancestor of Archaea and Eukarya.

Genes annotated directly (8):
- Nolc1 (nucleolar and coiled-body phosphoprotein 1): part of, IDA PMID:10679015
- Snu13 (small nuclear ribonucleoprotein 13): part of, IBA; IEA; ISO
- Nop56 (NOP56 ribonucleoprotein): part of, IEA; IBA; ISO
- Fbl (fibrillarin rRNA 2'-O-methyltransferase): part of, IBA; ISO
- Nop58 (NOP58 ribonucleoprotein): part of, IEA; IBA; ISO
- Snu13l1 (small nuclear ribonucleoprotein 13 like 1): part of, IBA; IEA
- Rrp9 (ribosomal RNA processing 9, U3 small nucleolar RNA binding protein): part of, IEA; ISO
- Fbll1 (fibrillarin like rRNA 2'-O-methyltransferase 1): part of, IBA; IEA; ISO

Identifier: GO:0031428
Synonyms: box C/D snoRNP ribose 2'-O methylase complex
Parent terms: is a box C/D RNP complex
